DOMIPHEN
Homo sapiens, Probes & Drugs

Targets (44):
- ADRA2C (adrenoceptor alpha 2C): biochemical pActivity 5.38
- HTR1A (5-hydroxytryptamine receptor 1A): cellular pActivity 4.66
- CHRM3 (cholinergic receptor muscarinic 3): biochemical pActivity 5.08
- AVPR2 (arginine vasopressin receptor 2): biochemical pActivity 5.14
- ADRA2A (adrenoceptor alpha 2A): cellular pActivity 4.89
- HTR2C (5-hydroxytryptamine receptor 2C): biochemical pActivity 5.96
- DRD2 (dopamine receptor D2): biochemical pActivity 5.7
- FFP: biochemical pActivity 4.3
- NPY1R (neuropeptide Y receptor Y1): biochemical pActivity 5.36
- HTR2A (5-hydroxytryptamine receptor 2A): biochemical pActivity 6.85; cellular pActivity 6.03
- MAOA (monoamine oxidase A): biochemical pActivity 4.55
- HRH1 (histamine receptor H1): biochemical pActivity 4.92
- ALDH1A1 (aldehyde dehydrogenase 1 family member A1): biochemical pActivity 4.85
- HRH3 (histamine receptor H3): biochemical pActivity 4.92
- ADRB2 (adrenoceptor beta 2): biochemical pActivity 4.82
- ESR1 (estrogen receptor 1): biochemical pActivity 5.3
- PGR (progesterone receptor): biochemical pActivity 5.35
- ADRA2B (adrenoceptor alpha 2B): biochemical pActivity 5.42
- SLC6A2 (solute carrier family 6 member 2): biochemical pActivity 5.85
- AGTR1 (angiotensin II receptor type 1): biochemical pActivity 4.85
- ADORA3 (adenosine A3 receptor): biochemical pActivity 5.0
- MAPK1 (mitogen-activated protein kinase 1): biochemical pActivity 4.4
- SLC6A3 (solute carrier family 6 member 3): biochemical pActivity 5.6
- NR3C1 (nuclear receptor subfamily 3 group C member 1): biochemical pActivity 4.75
- HTT (huntingtin): biochemical pActivity 4.5
- AVPR1A (arginine vasopressin receptor 1A): biochemical pActivity 4.96
- HTR2B (5-hydroxytryptamine receptor 2B): cellular pActivity 4.96
- AR (androgen receptor): biochemical pActivity 4.62
- CHRM2 (cholinergic receptor muscarinic 2): cellular pActivity 4.85
- DRD3 (dopamine receptor D3): biochemical pActivity 5.68
- KCNH2 (potassium voltage-gated channel subfamily H member 2): biochemical pActivity 5.77
- PDE4D (phosphodiesterase 4D): biochemical pActivity 4.92
- SLC6A4 (solute carrier family 6 member 4): biochemical pActivity 5.77
- MC3R (melanocortin 3 receptor): biochemical pActivity 5.62
- NR1I2 (nuclear receptor subfamily 1 group I member 2): biochemical pActivity 4.78
- LMNA (lamin A/C): biochemical pActivity 4.45
- CNR1 (cannabinoid receptor 1): cellular pActivity 4.77
- OPRK1 (opioid receptor kappa 1): biochemical pActivity 5.44
- ADRB1 (adrenoceptor beta 1): biochemical pActivity 5.51
- MLNR (motilin receptor): biochemical pActivity 5.52
- GHSR (growth hormone secretagogue receptor): biochemical pActivity 5.24
- HIF1A (hypoxia inducible factor 1 subunit alpha): biochemical pActivity 4.5
- CYP3A4 (cytochrome P450 family 3 subfamily A member 4): biochemical pActivity 4.5
- CHRM1 (cholinergic receptor muscarinic 1): biochemical pActivity 5.05
